# regulation of membrane lipid distribution

Organism: Mus musculus
Source: Gene Ontology annotations
Aspect: biological process
Evidence codes: IBA biological aspect of ancestor; IEA electronic annotation; IMP mutant phenotype; ISO sequence orthology; ISS sequence or structural similarity

Any process that modulates the proportions or spatial arrangement of lipids in a cellular membrane.

Genes annotated directly (6):
- Atp11a (ATPase, class VI, type 11A): involved in, ISO
- Gba2 (glucosidase beta 2): involved in, IMP PMID:25803043
- Prelid1 (PRELI domain containing 1): involved in, ISS; IEA; ISO
- Tlcd1 (TLC domain containing 1): involved in, IBA; IEA; ISO
- Tlcd2 (TLC domain containing 2): involved in, IBA; IEA; ISO
- Triap1 (TP53 regulated inhibitor of apoptosis 1): involved in, ISS; IEA; ISO

Further genes annotated to more specific terms (73):
- Fasl (Fas ligand)
- Xkr7 (XK related 7)
- Xkr8 (XK related 8)
- Atp8b3 (ATPase, class I, type 8B, member 3)
- Vmp1 (vacuole membrane protein 1)
- Pitpnb (phosphatidylinositol transfer protein, beta)
- Atp8b2 (ATPase, class I, type 8B, member 2)
- Atp8b1 (ATPase, class I, type 8B, member 1)
- Serinc5 (serine incorporator 5)
- Abcb4 (ATP-binding cassette, sub-family B member 4)
- Abcb1b (ATP-binding cassette, sub-family B member 1B)
- Atp11c (ATPase, class VI, type 11C)
- Atp8a1 (ATPase phospholipid transporting 8A1)
- Atp8a2 (ATPase, aminophospholipid transporter-like, class I, type 8A, member 2)
- Tmem63b (transmembrane protein 63b)
- Abca1 (ATP-binding cassette, sub-family A member 1)
- Abca3 (ATP-binding cassette, sub-family A member 3)
- Abcg1 (ATP binding cassette subfamily G member 1)
- Abca4 (ATP-binding cassette, sub-family A member 4)
- Spns2 (SPNS lysolipid transporter 2, sphingosine-1-phosphate)
- Cdc50a (cell division cycle 50 P4-ATPase accessory subunit A)
- Ano6 (anoctamin 6)
- Xkr4 (XK related 4)
- Tmem41b (transmembrane protein 41B)
- Pitpnm2 (phosphatidylinositol transfer protein, membrane-associated 2)
- Cdc50c (Cdc50 family member C)
- Atp9a (ATPase, class II, type 9A)
- Atp8b5 (ATPase, class I, type 8B, member 5)
- Abca2 (ATP-binding cassette, sub-family A member 2)
- Ano5 (anoctamin 5)
- Vdac2 (voltage-dependent anion channel 2)
- Pctp (phosphatidylcholine transfer protein)
- Abcc1 (ATP-binding cassette, sub-family C member 1)
- Atg9a (autophagy related 9A)
- Mfsd2a (MFSD2 lysolipid transporter A, lysophospholipid)
- Ano4 (anoctamin 4)
- Plscr1 (phospholipid scramblase 1)
- Xkr9 (XK related 9)
- Xrcc4 (X-ray repair complementing 4)
- Atp10b (ATPase, class V, type 10B)
- Atp9b (ATPase, class II, type 9B)
- Mfsd2b (MFSD2 lysolipid transporter B, sphingolipid)
- Pitpna (phosphatidylinositol transfer protein, alpha)
- Pitpnm1 (phosphatidylinositol transfer protein, membrane-associated 1)
- Trpc5 (transient receptor potential cation channel, subfamily C, member 5)
- Atp11b (ATPase, class VI, type 11B)
- Rft1 (RFT1 homolog)
- Ano7 (anoctamin 7)
- Kcnn4 (potassium intermediate/small conductance calcium-activated channel, subfamily N, member 4)
- P2rx7 (purinergic receptor P2X, ligand-gated ion channel, 7)
- Atp8b4 (ATPase, class I, type 8B, member 4)
- Cdc50b (cell division cycle 50 P4-ATPase accessory subunit B)
- Serinc3 (serine incorporator 3)
- Plscr2 (phospholipid scramblase 2)
- Abcb1a (ATP-binding cassette, sub-family B member 1A)
- Plscr4 (phospholipid scramblase 4)
- Plscr1l1 (phospholipid scramblase 1 like 1)
- Atg9b (autophagy related 9B)
- Xkr6 (XK related 6)
- Abca12 (ATP-binding cassette, sub-family A member 12)
- Ptch1 (patched 1)
- Plscr3 (phospholipid scramblase 3)
- Abca7 (ATP-binding cassette, sub-family A member 7)
- Ano3 (anoctamin 3)
- Syt1 (synaptotagmin I)
- Stxbp1 (syntaxin binding protein 1)
- Atp10a (ATPase, class V, type 10A)
- Ano9 (anoctamin 9)
- Clptm1l (CLPTM1-like)
- Slc4a1 (solute carrier family 4 (anion exchanger), member 1)
- Serinc2 (serine incorporator 2)
- Plscr5 (phospholipid scramblase family, member 5)
- Slc66a2 (solute carrier family 66 member 2)

Identifier: GO:0097035
Parent terms: is a membrane organization; is a regulation of biological quality
Child terms with annotated genes: lipid translocation (72); regulation of phospholipid translocation (6)
